# smn complex

Organism: Homo sapiens
Source: Harmonizome dataset COMPARTMENTS Text-mining Protein Localization Evidence Scores
Set type: cellular component
Association: protein-cellular component associations from automated text-mining of biomedical literature
Measurement: association by text-mining

A protein complex that contains the survival motor neuron (SMN) protein and at least eight additional integral components, including the Gemin2-8 and Unrip proteins; the complex is found in the cytoplasm and in nuclear Gems, and is involved in spliceosomal snRNP assembly in the cytoplasm and in pre-mRNA splicing in the nucleus. (Gene Ontology, GO_0032797)

Genes (47):
- DDX20 (DEAD-box helicase 20)
- GEMIN5 (gem nuclear organelle associated protein 5)
- GEMIN6 (gem nuclear organelle associated protein 6)
- GEMIN4 (gem nuclear organelle associated protein 4)
- STRAP (serine/threonine kinase receptor associated protein)
- GEMIN7 (gem nuclear organelle associated protein 7)
- SMN2 (survival of motor neuron 2, centromeric)
- GEMIN8 (gem nuclear organelle associated protein 8)
- ZPR1 (ZPR1 zinc finger)
- SMN1 (survival of motor neuron 1, telomeric)
- PRMT5 (protein arginine methyltransferase 5)
- COIL (coilin)
- SNRPD1 (small nuclear ribonucleoprotein D1 polypeptide)
- SNRPD2 (small nuclear ribonucleoprotein D2 polypeptide)
- CBS (cystathionine beta-synthase)
- BRWD1 (bromodomain and WD repeat domain containing 1)
- BIRC6 (baculoviral IAP repeat containing 6)
- DDX19B (DEAD-box helicase 19B)
- GOLGB1 (golgin B1)
- WRAP53 (WD repeat containing antisense to TP53)
- PPP4R2 (protein phosphatase 4 regulatory subunit 2)
- PRMT7 (protein arginine methyltransferase 7)
- PRPF40A (pre-mRNA processing factor 40A)
- LSM10 (LSM10, U7 small nuclear RNA associated)
- FBLL1 (fibrillarin like rRNA 2'-O-methyltransferase 1)
- DDX47 (DEAD-box helicase 47)
- PHAX (phosphorylated adaptor for RNA export)
- PPM1G (protein phosphatase, Mg2+/Mn2+ dependent 1G)
- LSM11 (LSM11, U7 small nuclear RNA associated)
- WDR77 (WD repeat domain 77)
- CD274 (CD274 molecule)
- NSD2 (nuclear receptor binding SET domain protein 2)
- PPP4C (protein phosphatase 4 catalytic subunit)
- NAIP (NLR family apoptosis inhibitory protein)
- GOLGA4 (golgin A4)
- SNRNP70 (small nuclear ribonucleoprotein U1 subunit 70)
- MAZ (MYC associated zinc finger protein)
- GOLGA3 (golgin A3)
- FUS (FUS DNA/RNA binding protein)
- AGO2 (argonaute RISC catalytic component 2)
- NPAT (nuclear protein, coactivator of histone transcription)
- MN1 (MN1 proto-oncogene, transcriptional regulator)
- SNRNP200 (small nuclear ribonucleoprotein U5 subunit 200)
- PRMT2 (protein arginine methyltransferase 2)
- USP9X (ubiquitin specific peptidase 9 X-linked)
- SOD1 (superoxide dismutase 1)
- KHDRBS1 (KH RNA binding domain containing, signal transduction associated 1)
